# GOBP_ANIMAL_ORGAN_FORMATION

Organism: Homo sapiens
Source: MSigDB 2026.2.Hs, GO biological process

animal organ formation

Members (30):
SULF1, POU5F1, PIM1, PAX2, BMP2, DKK1, MIR20A, MESP1, NOTCH1, BMP4, ROBO2, EMP2, WNT5A, LRP2, LEMD2, SIX1, HAND2, FOXH1, NTF4, RBM20, WT1, CITED2, MEF2C, SOX17, GATA5,
PAX8, WNT11, FOLR1, ROBO1, ISL1

Exact source: GO:0048645
